Organism: Homo sapiens
Source: Harmonizome dataset HMDB Metabolites of Enzymes
Set type: metabolite
Association: protein-metabolite associations by manual literature curation
Measurement: association by literature curation

Genes (108):
- CDC42BPA (CDC42 binding protein kinase alpha)
- SGMS2 (sphingomyelin synthase 2)
- UNC13A (unc-13 homolog A)
- AWAT1 (acyl-CoA wax alcohol acyltransferase 1)
- CDC42BPB (CDC42 binding protein kinase beta)
- LIPF (lipase F, gastric type)
- AWAT2 (acyl-CoA wax alcohol acyltransferase 2)
- MOGAT2 (monoacylglycerol O-acyltransferase 2)
- PRKCG (protein kinase C gamma)
- PLEKHM3 (pleckstrin homology domain containing M3)
- UNC13B (unc-13 homolog B)
- DGKE (diacylglycerol kinase epsilon)
- CDS2 (CDP-diacylglycerol synthase 2)
- PNPLA3 (patatin like domain 3, 1-acylglycerol-3-phosphate O-acyltransferase)
- PLCG1 (phospholipase C gamma 1)
- DEF8 (differentially expressed in FDCP 8 homolog)
- PRKCZ (protein kinase C zeta)
- AKAP13 (A-kinase anchoring protein 13)
- GMIP (GEM interacting protein)
- PNLIP (pancreatic lipase)
- PRKCA (protein kinase C alpha)
- ARAF (A-Raf proto-oncogene, serine/threonine kinase)
- DGKG (diacylglycerol kinase gamma)
- DAGLA (diacylglycerol lipase alpha)
- PNLIPRP1 (pancreatic lipase related protein 1)
- PLCB2 (phospholipase C beta 2)
- DGKK (diacylglycerol kinase kappa)
- MYO9B (myosin IXB)
- PRKCB (protein kinase C beta)
- DGKH (diacylglycerol kinase eta)
- CIT (citron rho-interacting serine/threonine kinase)
- PNPLA4 (patatin like domain 4, phospholipase and triacylglycerol lipase)
- STAC3 (SH3 and cysteine rich domain 3)
- PNLIPRP2 (pancreatic lipase related protein 2 (gene/pseudogene))
- PLPP3 (phospholipid phosphatase 3)
- PRKCI (protein kinase C iota)
- CEL (carboxyl ester lipase)
- AGK (acylglycerol kinase)
- MOGAT1 (monoacylglycerol O-acyltransferase 1)
- PLCB4 (phospholipase C beta 4)
- PLCD4 (phospholipase C delta 4)
- GAL3ST1 (galactose-3-O-sulfotransferase 1)
- PRKCQ (protein kinase C theta)
- MOGAT3 (monoacylglycerol O-acyltransferase 3)
- RASGRP2 (RAS guanyl releasing protein 2)
- DGAT2 (diacylglycerol O-acyltransferase 2)
- ARHGAP29 (Rho GTPase activating protein 29)
- DGKD (diacylglycerol kinase delta)
- PNPLA2 (patatin like domain 2, triacylglycerol lipase)
- PNLIPRP3 (pancreatic lipase related protein 3)
- DGKI (diacylglycerol kinase iota)
- DGKB (diacylglycerol kinase beta)
- BRAF (B-Raf proto-oncogene, serine/threonine kinase)
- PRKCE (protein kinase C epsilon)
- RASGRP1 (RAS guanyl releasing protein 1)
- ROCK1 (Rho associated coiled-coil containing protein kinase 1)
- RASSF1 (Ras association domain family member 1)
- DGKA (diacylglycerol kinase alpha)
- CHPT1 (choline phosphotransferase 1)
- PRKD2 (protein kinase D2)
- PLCG2 (phospholipase C gamma 2)
- PLPP1 (phospholipid phosphatase 1)
- CDC42BPG (CDC42 binding protein kinase gamma)
- PRKD1 (protein kinase D1)
- SGMS1 (sphingomyelin synthase 1)
- PLCB3 (phospholipase C beta 3)
- PLCH1 (phospholipase C eta 1)
- DGAT2L6 (diacylglycerol O-acyltransferase 2 like 6)
- RASGRP4 (RAS guanyl releasing protein 4)
- DGAT1 (diacylglycerol O-acyltransferase 1)
- RAF1 (Raf-1 proto-oncogene, serine/threonine kinase)
- PITPNM1 (phosphatidylinositol transfer protein membrane associated 1)
- LIPC (lipase C, hepatic type)
- LIPE (lipase E, hormone sensitive type)
- RAPGEF2 (Rap guanine nucleotide exchange factor 2)
- SLC27A1 (solute carrier family 27 member 1)
- PLPP2 (phospholipid phosphatase 2)
- LPL (lipoprotein lipase)
- TRPC6 (transient receptor potential cation channel subfamily C member 6)
- PLCD3 (phospholipase C delta 3)
- VAV3 (vav guanine nucleotide exchange factor 3)
- PRKCD (protein kinase C delta)
- VAV2 (vav guanine nucleotide exchange factor 2)
- PLEKHM1 (pleckstrin homology and RUN domain containing M1)
- TNS2 (tensin 2)
- PLCB1 (phospholipase C beta 1)
- LIPG (lipase G, endothelial type)
- UNC13C (unc-13 homolog C)
- DGKQ (diacylglycerol kinase theta)
- TRPC7 (transient receptor potential cation channel subfamily C member 7)
- PLCZ1 (phospholipase C zeta 1)
- CDIPT (CDP-diacylglycerol--inositol 3-phosphatidyltransferase)
- PRKCH (protein kinase C eta)
- PRKD3 (protein kinase D3)
- PGS1 (phosphatidylglycerophosphate synthase 1)
- CDS1 (CDP-diacylglycerol synthase 1)
- PLCD1 (phospholipase C delta 1)
- KSR2 (kinase suppressor of ras 2)
- DAGLB (diacylglycerol lipase beta)
- PCYT1A (phosphate cytidylyltransferase 1A, choline)
- PLCE1 (phospholipase C epsilon 1)
- ARHGEF28 (Rho guanine nucleotide exchange factor 28)
- PLCH2 (phospholipase C eta 2)
- ROCK2 (Rho associated coiled-coil containing protein kinase 2)
- ARHGAP45 (Rho GTPase activating protein 45)
- ARHGEF2 (Rho/Rac guanine nucleotide exchange factor 2)
- TRPC3 (transient receptor potential cation channel subfamily C member 3)
- KSR1 (kinase suppressor of ras 1)

Gene set: DG(18:0/0:0/24:1n9)
Link: http://www.hmdb.ca/metabolites/HMDB56047
